Organism: Homo sapiens
Source: DisGeNET, curated associations
Class: Disease or Syndrome

Associated genes (99):
- APOE (apolipoprotein E): score 0.50; CTD; 9 papers
- APP (amyloid beta precursor protein): score 0.50; CTD; 35 papers
- PSEN1 (presenilin 1): score 0.40; CTD; 13 papers
- PSEN2 (presenilin 2): score 0.40; CTD; 3 papers
- MAPT (microtubule associated protein tau): score 0.35; CTD; 7 papers
- NCSTN (nicastrin): score 0.34; CTD; 1 papers
- BACE1 (beta-secretase 1): score 0.33; CTD; 1 papers
- TREM2 (triggering receptor expressed on myeloid cells 2): score 0.33; CTD; 2 papers
- PRNP (prion protein (Kanno blood group)): score 0.32; CTD; 1 papers
- ABCA7 (ATP binding cassette subfamily A member 7): score 0.32; CTD; 2 papers
- CST3 (cystatin C): score 0.31; CTD; 2 papers
- TNF (tumor necrosis factor): score 0.31; CTD; 1 papers
- A2M (alpha-2-macroglobulin): score 0.30; CTD; 3 papers
- ACHE (acetylcholinesterase (Yt blood group)): score 0.30; CTD; 2 papers
- ADAM10 (ADAM metallopeptidase domain 10): score 0.30; CTD; 1 papers
- AMFR (autocrine motility factor receptor): score 0.30; CTD; 1 papers
- BIN1 (bridging integrator 1): score 0.30; CTD; 1 papers
- APOC1 (apolipoprotein C1): score 0.30; CTD; 2 papers
- ATP5F1A (ATP synthase F1 subunit alpha): score 0.30; CTD; 1 papers
- BAX (BCL2 associated X, apoptosis regulator): score 0.30; CTD; 1 papers
- BCHE (butyrylcholinesterase): score 0.30; CTD; 1 papers
- BCL2 (BCL2 apoptosis regulator): score 0.30; CTD; 1 papers
- BDNF (brain derived neurotrophic factor): score 0.30; CTD; 1 papers
- CALM1 (calmodulin 1): score 0.30; CTD; 1 papers
- CASP3 (caspase 3): score 0.30; CTD; 1 papers
- CD33 (CD33 molecule): score 0.30; CTD; 2 papers
- CHRNA7 (cholinergic receptor nicotinic alpha 7 subunit): score 0.30; CTD; 1 papers
- CHRNB2 (cholinergic receptor nicotinic beta 2 subunit): score 0.30; CTD; 1 papers
- CLU (clusterin): score 0.30; CTD; 3 papers
- TPP1 (tripeptidyl peptidase 1): score 0.30; CTD; 1 papers
- CR1 (complement C3b/C4b receptor 1 (Knops blood group)): score 0.30; CTD; 2 papers
- CRH (corticotropin releasing hormone): score 0.30; CTD; 1 papers
- CYP2D6 (cytochrome P450 family 2 subfamily D member 6 (gene/pseudogene)): score 0.30; CTD; 1 papers
- ACE (angiotensin I converting enzyme): score 0.30; CTD; 5 papers
- DHCR24 (24-dehydrocholesterol reductase): score 0.30; CTD; 1 papers
- DPYSL2 (dihydropyrimidinase like 2): score 0.30; CTD; 1 papers
- EIF2S1 (eukaryotic translation initiation factor 2 subunit alpha): score 0.30; CTD; 1 papers
- ENO1 (enolase 1): score 0.30; CTD; 1 papers
- EPHA1 (EPH receptor A1): score 0.30; CTD; 2 papers
- ESR1 (estrogen receptor 1): score 0.30; CTD; 1 papers
- F2 (coagulation factor II, thrombin): score 0.30; CTD; 1 papers
- GSK3B (glycogen synthase kinase 3 beta): score 0.30; CTD; 2 papers
- HFE (homeostatic iron regulator): score 0.30; CTD; 2 papers
- HLA-DRB5 (major histocompatibility complex, class II, DR beta 5): score 0.30; CTD; 1 papers
- HMOX1 (heme oxygenase 1): score 0.30; CTD; 1 papers
- IDE (insulin degrading enzyme): score 0.30; CTD; 1 papers
- IGF1 (insulin like growth factor 1): score 0.30; CTD; 1 papers
- IGF1R (insulin like growth factor 1 receptor): score 0.30; CTD; 1 papers
- IGF2 (insulin like growth factor 2): score 0.30; CTD; 1 papers
- IGF2R (insulin like growth factor 2 receptor): score 0.30; CTD; 1 papers
- IL1B (interleukin 1 beta): score 0.30; CTD; 1 papers
- INS (insulin): score 0.30; CTD; 2 papers
- INPP5D (inositol polyphosphate-5-phosphatase D): score 0.30; CTD; 1 papers
- INSR (insulin receptor): score 0.30; CTD; 1 papers
- LEP (leptin): score 0.30; CTD; 1 papers
- MAOB (monoamine oxidase B): score 0.30; CTD; 2 papers
- MPO (myeloperoxidase): score 0.30; CTD; 1 papers
- MTHFR (methylenetetrahydrofolate reductase): score 0.30; CTD; 1 papers
- NOS3 (nitric oxide synthase 3): score 0.30; CTD; 2 papers
- NPY (neuropeptide Y): score 0.30; CTD; 1 papers
- PLAU (plasminogen activator, urokinase): score 0.30; CTD; 0 papers
- PLCG2 (phospholipase C gamma 2): score 0.30; CTD; 1 papers
- PPARG (peroxisome proliferator activated receptor gamma): score 0.30; CTD; 3 papers
- RELN (reelin): score 0.30; CTD; 1 papers
- PYY (peptide YY): score 0.30; CTD; 1 papers
- NECTIN2 (nectin cell adhesion molecule 2): score 0.30; CTD; 3 papers
- SLC2A4 (solute carrier family 2 member 4): score 0.30; CTD; 1 papers
- SOD2 (superoxide dismutase 2): score 0.30; CTD; 1 papers
- TF (transferrin): score 0.30; CTD; 2 papers
- TFAM (transcription factor A, mitochondrial): score 0.30; CTD; 1 papers
- TPI1 (triosephosphate isomerase 1): score 0.30; CTD; 1 papers
- VEGFA (vascular endothelial growth factor A): score 0.30; CTD; 1 papers
- VSNL1 (visinin like 1): score 0.30; CTD; 1 papers
- SLC30A4 (solute carrier family 30 member 4): score 0.30; CTD; 1 papers
- PICALM (phosphatidylinositol binding clathrin assembly protein): score 0.30; CTD; 2 papers
- ADAMTS1 (ADAM metallopeptidase with thrombospondin type 1 motif 1): score 0.30; CTD; 1 papers
- TOMM40 (translocase of outer mitochondrial membrane 40): score 0.30; CTD; 4 papers
- PGRMC1 (progesterone receptor membrane component 1): score 0.30; CTD; 1 papers
- CYP46A1 (cytochrome P450 family 46 subfamily A member 1): score 0.30; CTD; 1 papers
- ARC (activity regulated cytoskeleton associated protein): score 0.30; CTD; 1 papers
- CD2AP (CD2 associated protein): score 0.30; CTD; 3 papers
- GAPDHS (glyceraldehyde-3-phosphate dehydrogenase, spermatogenic): score 0.30; CTD; 1 papers
- PCDH11X (protocadherin 11 X-linked): score 0.30; CTD; 1 papers
- ABI3 (ABI family member 3): score 0.30; CTD; 1 papers
- MS4A4A (membrane spanning 4-domains A4A): score 0.30; CTD; 1 papers
- WWOX (WW domain containing oxidoreductase): score 0.30; CTD; 1 papers
- SLC30A6 (solute carrier family 30 member 6): score 0.30; CTD; 1 papers
- CASS4 (Cas scaffold protein family member 4): score 0.30; CTD; 1 papers
- IQCK (IQ motif containing K): score 0.30; CTD; 1 papers
- MIR100 (microRNA 100): score 0.30; CTD; 1 papers
- MIR146A (microRNA 146a): score 0.30; CTD; 2 papers
- MIR296 (microRNA 296): score 0.30; CTD; 1 papers
- MIR375 (microRNA 375): score 0.30; CTD; 1 papers
- MIR505 (microRNA 505): score 0.30; CTD; 1 papers
- MIR766 (microRNA 766): score 0.30; CTD; 1 papers
- MIR708 (microRNA 708): score 0.30; CTD; 1 papers
- SNAR-I (small NF90 (ILF3) associated RNA I): score 0.30; CTD; 1 papers
- MIR3622B (microRNA 3622b): score 0.30; CTD; 1 papers
- MIR4467 (microRNA 4467): score 0.30; CTD; 1 papers

Disease: Alzheimer Disease, Early Onset
UMLS: C0750901
